18332228-TableS5
Homo sapiens, Harmonizome dataset GeneSigDB Published Gene Signatures

Study: PMID:18332228
Link: http://genesigdb.org/genesigdb/signaturedetail.jsp?signatureId=18332228-TableS5
Set type: PubMedID
Association: gene-PubMedID associations by PubMedID of publication reporting gene signature
Measurement: association by data aggregation

Genes (60):
ENPP1, RPLP1, TPT1, ZFP36L2, SDC1, MORF4L2, MAP3K4, PTK7, CITED2, IL11, ALDOA, KNSTRN, RPL30, ZFP36, HSPA8, LRRC17, CAV1, ALCAM, C14orf132, COL8A2, CNIH1, ITGB1, RUNX1, EIF3M, ACTG1,
CRIM1, TGFB3, IVNS1ABP, PMEPA1, DAPK1, MFAP4, HBEGF, ACTR2, DCN, BGN, CDKN2A, ANKH, DUSP1, THBS1, ALDH1A3, OLFML2B, CDKN2B, CLU, ISLR, PLPP3, ADAMTS1, CMTM3, UGCG, CHPF, CCBE1,
PTX3, TNFRSF11B, TCF4, AEBP1, SERPINE2, PRRX1, RPL18A, SQOR, ADAMTS4, NOS2
